GO term: plasma membrane raft organization
Species: Homo sapiens
Database: Gene Ontology annotations
Description: A process that is carried out at the cellular level which results in the assembly, arrangement of constituent parts, or disassembly of plasma membrane rafts.
Identifier: GO:0044857
Parent terms: is a membrane raft organization; part of plasma membrane organization
Child terms with annotated genes: plasma membrane raft assembly (9)
Aspect: biological process
Evidence codes: IEA electronic annotation; IMP mutant phenotype; ISS sequence or structural similarity

Genes annotated directly (5):
- ABCA7 (ATP binding cassette subfamily A member 7): involved in, ISS
- CLN3 (CLN3 lysosomal/endosomal transmembrane protein, battenin): involved in, ISS; IEA
- COLEC12 (collectin subfamily member 12): acts upstream of positive effect, IMP (occurs in endothelial cell; happens during toll-like receptor 3 signaling pathway; has input VCAM1) PMID:25204797
- FA2H (fatty acid 2-hydroxylase): involved in, ISS; IEA
- FLOT1 (flotillin 1): acts upstream of positive effect, IMP (occurs in endothelial cell; happens during toll-like receptor 3 signaling pathway; has input VCAM1; has input ICAM1) PMID:25204797

Further genes annotated to more specific terms (8):
CAV2, EMP2, MIR138-1, CAV1, ILK, PACSIN2, CAV3, IQGAP1
